Organism: Danio rerio
Source: Alliance of Genome Resources disease annotations
Evidence codes: IEA electronic annotation

Associated genes (1):
- slc25a4 (solute carrier family 25 member 4): implicated via orthology, IEA based on SLC25A4 (Hsa)

Disease: mitochondrial DNA depletion syndrome 12a
A mitochondrial DNA depletion syndrome that is characterized by severe hypotonia due to mitochondrial dysfunction apparent at birth and has material basis in autosomal dominant inheritance of heterozygous mutation in the solute carrier family 25 member 4 gene on chromosome 4q35.
Identifier: DOID:0080130
Synonyms: autosomal dominant mitochondrial DNA depletion syndrome-12A; mitochondrial DNA depletion syndrome 12 (cardiomyopathic type); mitochondrial DNA depletion syndrome 12A (cardiomyopathic type) AD; mitochondrial DNA depletion syndrome 12A (cardiomyopathic type), autosomal dominant; MTDPS12A
Parent terms: is a cardiomyopathy; is a autosomal dominant disease; is a mitochondrial DNA depletion syndrome; is a mitochondrial myopathy
